larval melanophore stripe
Danio rerio, Alliance of Genome Resources curated wild-type expression

A melanophore stripe that forms the immature pigment pattern.

Identifier: ZFA:0005220
Parent terms: is a melanophore stripe
Child terms with annotated genes: dorsal larval melanophore stripe (2); ventral larval melanophore stripe (1); yolk larval melanophore stripe (1)
Aspect: zebrafish anatomy

Genes expressed here (1):
- lypc (ly6 domain containing, pigment cell): (Larval:Protruding-mouth, RNA in situ) PMID:26278158; (Larval:Day 4, RNA in situ) PMID:26278158; 2 more

Further genes annotated to more specific terms (1):
kita
